Organism: Homo sapiens
Source: ChEA3 tissue library, prostate
Content: genes co-expressed with the factor in samples of this tissue

Co-expressed genes (300):
NAB1, HOXA11, HOXA7, MTURN, ANKRD6, TRIOBP, IFNWP19, PLEKHA2, TENM3, HOXB4, SULF2, ZNF337, RIOX1, THSD1, HOXA3, SSPN, CASP8AP2, TRIL, ZFTA, PRICKLE1, CIBAR1, ZNF133, KCNE5, ITPRIPL2, CHMP4A,
MGAM2, ERAP1, TMEM139, LEMD1, RP11-345F18.1, GBGT1, HOXB2, RP11-815J4.6, LGR5, FOXC1, POLR1HASP, CAPN3, ZNF839P1, BLCAP, FOXC2, BDKRB2, ADCY10P1, PDPR, ZNF22, CGB7, KIZ, SDHAP1, PTPRK, BLID, TCAF2P1,
FOXL1, FXYD2, AF011889.5, RPSAP41, SPINK7, KLF17P2, ADAD2, GNG2, SLC71A3P, ABCB1, SAA2-SAA4, RP11-145E5.5, CD99P1, CLCP1, CHST4, OR2A9P, EYA4, HCG27, VPS11, CTD-2666L21.1, BBOF1, GS1-259H13.13, RP13-33H18.1, RP11-848P1.9, RP11-295P9.13,
CALHM6, XXBAC-BPG181B23.6, CYP2G1P, KIAA0040, CTXND1, LILRA4, LGALS9, BPIFB9P, CCDC33, TPTE2P5, CSH2, RIN2, NLRP3P1, RNASE4, PRICKLE2, TRDC, RP11-64D22.5, MTTP, PRSS51, NKAPP1, OR2A1, IFITM4P, UHRF2P1, CASP1, ABHD16A,
HCG22, ARSLP1, AP002884.2, TSPYL5, DEFB109A, TINCR, SPDYE18, AC007228.8, RP11-351O2.2, RP11-407P15.1, SLC6A21P, LZTS2, HLA-J, CICP4, PFN1P3, RP11-236F9.2, TSSK1B, SUGT1, SIGLEC6, SULT1A3, RP11-157L3.6, ANKFN1, NR2E3, EEF1DP7, PYY2,
RP11-392E22.5, IGFBP7, RASGRF2, ALPP, RP11-574K11.31, AC023908.1, RP11-477J21.2, RP1-172H20.4, RPL23AP51, AC010642.2, SULT1A2, GS1-124K5.8, TPTEP1, AC073135.8, CICP6, TMEM247, RP11-697N18.3, OR5BT1P, DMBT1, RP4-777O23.3, NCK2, SIGLEC22P, RP11-119D9.4, DEFB109B, IDSP1,
BMS1P3, RP11-536C10.20, CLDN34, RP11-506K19.1, RP11-100G15.10, REP15, GRIFIN, CTD-2547E10.6, CSH1, EEF1DP2, RP11-303G3.6, RP13-210D15.9, CDX1, PSMB8, ADAM20P1, OR5BK1P, PPP1R2P1, GS1-114I9.3, RP11-404P21.9, XX-FW81066F1.2, SEPTIN7P6, GPR79P, MRPL42P4, WFIKKN2, TRGV1,
REG3A, TFCP2, PARP4P3, TBC1D26, RP11-1221G12.2, MRAP, RP11-605P22.1, CTD-2285G11.1, AC025263.3, IGKJ2, AP005242.1, LDC1P, ALPI, AC093063.2, GLUD1P6, IDS, RP11-15B24.3, GANC, PRIM2, CTD-2313N18.7, ZNF512, ZCCHC18, CLEC19A, RP11-382B18.5, CYP4F24P,
SPATA20P1, ADGRE1, AC004381.8, TRGV5, ADH1A, RP5-937E21.8, RP11-96C23.11, ENPP7P1, SH3BP5, GOLGA2P2Y, RP11-402G3.5, AC055876.1, RP11-433C9.3, UHRF2, RP11-369J21.13, OR9K1P, IGKJ1, CTD-2575K13.6, DEFB131A, SLC22A4, RP13-228J13.10, FDPSP7, OR7E12P, RAB40AL, RP11-192I24.1,
CDC42EP3, ZNF23, SCN3A, CYP4F25P, RP1-172N19.1, RP11-141C7.5, RP11-419C5.2, RP13-210D15.4, RP11-586K12.13, RP11-403I13.4, DYRK2, MOXD2P, RP11-212P7.1, RP11-727A23.8, OR8T1P, RP11-536C10.12, RP11-343C2.7, AC005779.2, GS1-600G8.4, ULK4P2, HOXA10, FGF10, FAM90A2P, MRPL35P3, GOLGA8M,
RP11-403P17.5, MRPS31P5, CTD-2649C14.1, RP11-481L19.3, CSPG4P5, ENPP7P7, PKD1L3, BMS1P21, RP11-55J15.2, HSFY2, NINJ2, RP4-809F18.1, C5orf67, HOXA6, DEFB109D, AC090774.2, AMOTL1, RP11-844P9.2, PGA5, OR2A42, RBMY2BP, RP11-342A23.1, MICE, PTP4A1P6, RP11-193F5.4,
TEX21P, INHCAP, TRBV27, RP11-23J9.6, SASH3, OR6E1P, LGALS17A, SAPCD1, AC009120.3, RP4-614O4.11, FAM238A, SMIM31, TRGV2, OR7E101P, FBXL13, RP11-141C7.2, FAM74A3, RP11-632K20.2, BTBD3, RP11-885B4.2, BAALC, PGBD4P3, TRIM26BP, AL365273.1, UBE2Q2P11

Transcription factor: HOXA9 (homeobox A9)
